Organism: Saccharomyces cerevisiae S288C
Source: Saccharomyces Genome Database phenotype annotations

Genes whose perturbation gives this phenotype (69):
- AFI1 (Afi1p): null, heterozygous diploid, systematic mutation set PMID:14718172
- CAJ1 (Caj1p): null, heterozygous diploid, systematic mutation set PMID:14718172
- CBK1 (serine/threonine protein kinase CBK1): null, heterozygous diploid, systematic mutation set PMID:14718172
- CHO2 (phosphatidylethanolamine N-methyltransferase): null, heterozygous diploid, systematic mutation set PMID:14718172
- CHS1 (chitin synthase CHS1): null, heterozygous diploid, systematic mutation set PMID:14718172
- CNM67 (Cnm67p): null, heterozygous diploid, systematic mutation set PMID:14718172
- CRS5 (pseudo): null, heterozygous diploid, systematic mutation set PMID:14718172
- CWH41 (mannosyl-oligosaccharide glucosidase): null, heterozygous diploid, systematic mutation set PMID:14718172
- DPH5 (diphthine synthase): null, heterozygous diploid, systematic mutation set PMID:14718172
- ECM23 (Ecm23p): null, heterozygous diploid, systematic mutation set PMID:14718172
- EFM5 (protein-lysine N-methyltransferase): null, heterozygous diploid, systematic mutation set PMID:14718172
- FRQ1 (frequenin): null, heterozygous diploid, systematic mutation set PMID:14718172
- GID11 (Gid11p): null, heterozygous diploid, systematic mutation set PMID:14718172
- GIS1 (histone demethylase GIS1): null, heterozygous diploid, systematic mutation set PMID:14718172
- GIS4 (Gis4p): null, heterozygous diploid, systematic mutation set PMID:14718172
- GLN3 (nitrogen-responsive transcriptional regulator GLN3): null, heterozygous diploid, systematic mutation set PMID:14718172
- HOR7 (Hor7p): null, heterozygous diploid, systematic mutation set PMID:14718172
- HSP10 (Hsp10p): null, heterozygous diploid, systematic mutation set PMID:14718172
- HSP82 (Hsp90 family chaperone HSP82): null, heterozygous diploid, systematic mutation set PMID:14718172
- IOC2 (Ioc2p): null, heterozygous diploid, systematic mutation set PMID:14718172
- KAP95 (karyopherin beta): null, heterozygous diploid, systematic mutation set PMID:14718172
- LCB1 (serine C-palmitoyltransferase LCB1): null, heterozygous diploid, systematic mutation set PMID:14718172
- LOT6 (flavin-dependent quinone reductase): null, heterozygous diploid, systematic mutation set PMID:14718172
- MET17 (bifunctional cysteine synthase/O-acetylhomoserine aminocarboxypropyltransferase MET17): null, heterozygous diploid, systematic mutation set PMID:14718172
- MIM1 (Mim1p): null, heterozygous diploid, systematic mutation set PMID:14718172
- NCE102 (Nce102p): null, heterozygous diploid, systematic mutation set PMID:14718172
- NKP1 (Nkp1p): null, heterozygous diploid, systematic mutation set PMID:14718172
- NPR3 (Npr3p): null, heterozygous diploid, systematic mutation set PMID:14718172
- NSG2 (Nsg2p): null, heterozygous diploid, systematic mutation set PMID:14718172
- NUF2 (kinetochore-associated Ndc80 complex subunit NUF2): null, heterozygous diploid, systematic mutation set PMID:14718172
- OST3 (dolichyl-diphosphooligosaccharide--protein glycotransferase OST3): null, heterozygous diploid, systematic mutation set PMID:14718172
- PCP1 (rhomboid protease PCP1): null, heterozygous diploid, systematic mutation set PMID:14718172
- PDC2 (Pdc2p): null, heterozygous diploid, systematic mutation set PMID:14718172
- PRP18 (mRNA splicing protein PRP18): null, heterozygous diploid, systematic mutation set PMID:14718172
- PRX1 (thioredoxin peroxidase PRX1): null, heterozygous diploid, systematic mutation set PMID:14718172
- QCR6 (ubiquinol--cytochrome-c reductase subunit 6): null, heterozygous diploid, systematic mutation set PMID:14718172
- RCK2 (serine/threonine protein kinase RCK2): null, heterozygous diploid, systematic mutation set PMID:14718172
- RGI2 (Rgi2p): null, heterozygous diploid, systematic mutation set PMID:14718172
- RNY1 (ribonuclease T2): null, heterozygous diploid, systematic mutation set PMID:14718172
- RPL3 (60S ribosomal protein uL3 RPL3): null, heterozygous diploid, systematic mutation set PMID:14718172
- SHH4 (protein SHH4): null, heterozygous diploid, systematic mutation set PMID:14718172
- SNF11 (Snf11p): null, heterozygous diploid, systematic mutation set PMID:14718172
- SNU114 (U5 snRNP GTPase SNU114): null, heterozygous diploid, systematic mutation set PMID:14718172
- SPO7 (Nem1-Spo7 phosphatase regulatory subunit SPO7): null, heterozygous diploid, systematic mutation set PMID:14718172
- SPS19 (2,4-dienoyl-CoA reductase (NADPH)): null, heterozygous diploid, systematic mutation set PMID:14718172
- SSE1 (adenyl-nucleotide exchange factor SSE1): null, heterozygous diploid, systematic mutation set PMID:14718172
- TIS11 (Tis11p): null, heterozygous diploid, systematic mutation set PMID:14718172
- TLD1 (triglyceride-associated lipolysis regulator TLD1): null, heterozygous diploid, systematic mutation set PMID:14718172
- TMC1 (Tmc1p): null, heterozygous diploid, systematic mutation set PMID:14718172
- TRS85 (Trs85p): null, heterozygous diploid, systematic mutation set PMID:14718172
- UFE1 (Ufe1p): null, heterozygous diploid, systematic mutation set PMID:14718172
- VID22 (Vid22p): null, heterozygous diploid, systematic mutation set PMID:14718172
- VPS28 (ESCRT-I subunit protein VPS28): null, heterozygous diploid, systematic mutation set PMID:14718172
- XYL2 (D-xylulose reductase XYL2): null, heterozygous diploid, systematic mutation set PMID:14718172
- YBL029W (uncharacterized protein): null, heterozygous diploid, systematic mutation set PMID:14718172
- YCS4 (condensin subunit YCS4): null, heterozygous diploid, systematic mutation set PMID:14718172
- YDR220C: null, heterozygous diploid, systematic mutation set PMID:14718172
- YGL042C: null, heterozygous diploid, systematic mutation set PMID:14718172
- YHL017W (uncharacterized protein): null, heterozygous diploid, systematic mutation set PMID:14718172
- YKR045C (uncharacterized protein): null, heterozygous diploid, systematic mutation set PMID:14718172
- YLL017W (pseudo): null, heterozygous diploid, systematic mutation set PMID:14718172
- YLL047W: null, heterozygous diploid, systematic mutation set PMID:14718172
- YLR101C: null, heterozygous diploid, systematic mutation set PMID:14718172
- YMR262W (putative endodeoxyribonuclease): null, heterozygous diploid, systematic mutation set PMID:14718172
- YNL171C: null, heterozygous diploid, systematic mutation set PMID:14718172
- YNL205C: null, heterozygous diploid, systematic mutation set PMID:14718172
- YPL113C (glyoxylate reductase): null, heterozygous diploid, systematic mutation set PMID:14718172
- YSH1 (cleavage polyadenylation factor subunit YSH1): null, heterozygous diploid, systematic mutation set PMID:14718172
- ZIM17 (Zim17p): null, heterozygous diploid, systematic mutation set PMID:14718172

Phenotype: resistance to chemicals: decreased (histamine)
Parent terms: is a resistance to chemicals: decreased
